hypersensitive to Enterobacter commensals
Caenorhabditis elegans, WormBase phenotype annotations

Normally beneficial (or otherwise harmless, non-pathogenic) commensal Enterobacter bacteria, for example Enterobacter cloacae, become pathogenic to animals, unlike in control animals.

Identifier: WBPhenotype:0002544
Parent terms: is a sickened by nonpathogenic bacteria

Genes whose perturbation gives this phenotype (3):
- dbl-1 (Protein dbl-1): (allele) WBPaper00056139
- T25F10.7 (ncRNA): (allele) WBPaper00056139
- T25F10.9 (ncRNA): (allele) WBPaper00056139
